MAP2K2
Homo sapiens, Harmonizome dataset KEA Substrates of Kinases

mitogen-activated protein kinase kinase 2. The protein encoded by this gene is a dual specificity protein kinase that belongs to the MAP kinase kinase family. This kinase is known to play a critical role in mitogen growth factor signal transduction. It phosphorylates and thus activates MAPK1/ERK2 and MAPK2/ERK3. The activation of this kinase itself is dependent on the Ser/Thr phosphorylation by MAP kinase kinase kinases. Mutations in this gene cause cardiofaciocutaneous syndrome (CFC syndrome), a disease characterized by heart defects, mental retardation, and distinctive facial features similar to those found in Noonan syndrome. The inhibition or degradation of this kinase is also found to be involved in the pathogenesis of Yersinia and anthrax. A pseudogene, which is located on chromosome 7, has been identified for this gene. [provided by RefSeq, Jul 2008] (NCBI Entrez Gene Database, 5605)

Link: http://www.ncbi.nlm.nih.gov/gene/5605
Set type: kinase
Association: substrate-kinase associations from low-throughput or high-throughput phosphoproteomics data
Measurement: association by data aggregation

Genes (11):
- CASP9 (caspase 9)
- DUSP1 (dual specificity phosphatase 1)
- FOS (Fos proto-oncogene, AP-1 transcription factor subunit)
- KRT8 (keratin 8)
- LAMTOR3 (late endosomal/lysosomal adaptor, MAPK and MTOR activator 3)
- MAP2K2 (mitogen-activated protein kinase kinase 2)
- MAPK1 (mitogen-activated protein kinase 1)
- MAPK3 (mitogen-activated protein kinase 3)
- RGS12 (regulator of G protein signaling 12)
- SMAD4 (SMAD family member 4)
- UBTF (upstream binding transcription factor)
